Organism: Mus musculus (genes given as human orthologs)
Source: Harmonizome dataset MPO Gene-Phenotype Associations
Set type: phenotype
Association: gene-phenotype associations from phenotyping studies of knockout mice
Measurement: association by various assays depending on phenotype

Genes (9):
PAX2, GCG, GDF11, CPE, TLR3, BAD, CTF1, LEP, BRD2

Gene set: increased pancreatic islet number
increase in the number of the clusters of hormone-producing cells that are scattered throughout the pancreas (Mammalian Phenotype Ontology, MP_0009167)
Link: http://www.informatics.jax.org/searches/Phat.cgi?id=MP:0009167
